phosphatidylinositol transporter complex
Saccharomyces cerevisiae S288C, Gene Ontology annotations

A protein complex which is capable of phosphatidylinositol transporter activity.

Identifier: GO:1902556
Parent terms: is a transporter complex
Aspect: cellular component
Evidence codes: IPI physical interaction

Genes annotated directly (1):
- PDR16 (phosphatidylinositol transporter): part of, IPI PMID:24403601
